Organism: Mus musculus
Source: Gene Ontology annotations
Aspect: biological process
Evidence codes: IGI genetic interaction; ISO sequence orthology; TAS traceable author statement

Genes annotated directly (4):
- Ccl2 (C-C motif chemokine ligand 2): involved in, TAS PMID:18334747
- Sh2b3 (SH2B adaptor protein 3): involved in, IGI with Ldlr PMID:27430239
- Csf1r (colony stimulating factor 1 receptor): involved in, ISO
- Mpl (Mpl proto-oncogene, thrombopoietin receptor): involved in, ISO

GO term: monocyte homeostasis
The process of regulating the proliferation and elimination of monocytes such that the total number of monocytes within a whole or part of an organism is stable over time in the absence of an outside stimulus.
Identifier: GO:0035702
Parent terms: is a leukocyte homeostasis; is a myeloid cell homeostasis
